Gene list: PNMT
Species: Homo sapiens
Database: Harmonizome dataset Pathway Commons Protein-Protein Interactions
Description: phenylethanolamine N-methyltransferase. The product of this gene catalyzes the last step of the catecholamine biosynthesis pathway, which methylates norepinephrine to form epinephrine (adrenaline). The enzyme also has beta-carboline 2N-methyltransferase activity. This gene is thought to play a key step in regulating epinephrine production. Alternatively spliced transcript variants have been found for this gene. [provided by RefSeq, Nov 2012] (NCBI Entrez Gene Database, 5409)
Link: http://www.ncbi.nlm.nih.gov/gene/5409
Set type: interacting protein
Association: protein-protein associations from low-throughput or high-throughput protein-protein interaction data
Measurement: association by data aggregation

Genes (3):
- SLC18A1 (solute carrier family 18 member A1)
- TERF1 (telomeric repeat binding factor 1)
- TERF2IP (TERF2 interacting protein)
